GO term: RNA polymerase III general transcription initiation factor activity
Species: Xenopus laevis
Database: Gene Ontology annotations
Description: A general transcription initiation factor activity that contributes to transcription start site selection and transcription initiation of genes transcribed by RNA polymerase III. Factors required for RNA polymerase III transcription initiation include TFIIIA, TFIIIB and TFIIIC. RNA polymerase III transcribes genes encoding short RNAs, including tRNAs, 5S rRNA, U6 snRNA, the short ncRNA component of RNases P, the mitochondrial RNA processing (MRP) RNA, the signal recognition particle SRP RNA, and in higher eukaryotes a number of micro and other small RNAs, though there is some variability across species as to whether a given small noncoding RNA is transcribed by RNA polymerase II or RNA polymerase III.
Identifier: GO:0000995
Synonyms: RNA polymerase III general initiation factor activity
Parent terms: is a general transcription initiation factor activity
Aspect: molecular function
Evidence codes: ISS sequence or structural similarity

Genes annotated directly (1):
- tbp.L (TATA-box binding protein L homeolog): enables, ISS
